Curated Gene Ontology annotations of one organism
Evidence codes: EXP inferred from experiment

extracellular region (cellular component, GO:0005576)
- P31981 (Disintegrin basilicin): located in, EXP PMID:8419314

Organism: Crotalus basiliscus
